abnormal pancreatic acinar cell morphology
Mus musculus (genes given as human orthologs), Harmonizome dataset MPO Gene-Phenotype Associations

any structural anomaly of the secretory cells of the exocrine pancreas that produce fluid containing digestive enzymes (Mammalian Phenotype Ontology, MP_0009146)

Link: http://www.informatics.jax.org/searches/Phat.cgi?id=MP:0009146
Set type: phenotype
Association: gene-phenotype associations from phenotyping studies of knockout mice
Measurement: association by various assays depending on phenotype

Genes (34):
A2M, AGTR2, AQP12A, ATF4, BHLHA15, BRAF, CFTR, CYS1, EIF2AK3, GDF11, GNPTAB, IFT88, INVS, ISL1, MAN2B1, MEN1, NEUROD1, NEUROG3, PDX1, PPT2, PROX1, RHBDF1, RPH3AL, SC5D, SEC23B,
SERPINF1, SERPINI2, SLC39A5, SLC40A1, SPINK1, SYTL1, TK1, VAMP8, YIPF6
